normal protein localization to cell cortex of cell tip during karyogamy
Schizosaccharomyces pombe, PomBase single-locus phenotype annotations

A cell phenotype in which the localization of a protein to the cell cortex of the cell tip during karyogamy involved in conjugation with cellular fusion is normal (i.e. indistinguishable from wild type).

Identifier: FYPO:0005991
Synonyms: normal protein localisation to cell cortex of cell tip during karyogamy; normal protein localization to cell cortex of cell tip during karyogamy involved in conjugation with cellular fusion; normal protein localization to cell cortex of cell tip during nuclear fusion during mating; normal protein localization to cell tip cortex during karyogamy
Parent terms: is a normal protein localization to cell cortex of cell tip

Genes whose perturbation gives this phenotype (1):
- ssm4 (dynactin microtubule-binding subunit, p150-Glued Ssm4): ssm4-dC540 (partial_amino_acid_deletion, Not assayed or wild type, reporter gene assay) PMID:25736293
